Organism: Rattus norvegicus
Source: Rat Genome Database disease ontology annotations
Evidence codes: ISO sequence orthology

Genes annotated directly (1):
- Cd3e (CD3 epsilon subunit of T-cell receptor complex): ISO from ClinVar PMID:25741868

Disease: CD3epsilon deficiency
A severe combined immunodeficiency that has material basis in autosomal recessive mutations in the gene coding for T-cell surface glycoprotein CD3epsilon chain precursors. Patients with CD3epsilon deficiency have a severe defect in the expression of the T-cell receptor CD3-complex.
Identifier: DOID:0060017
Parent terms: is a autosomal recessive disease; is a severe combined immunodeficiency
